inositol metabolic process
Bos taurus, Gene Ontology annotations

The chemical reactions and pathways involving inositol, 1,2,3,4,5,6-cyclohexanehexol, a growth factor for animals and microorganisms.

Identifier: GO:0006020
Synonyms: inositol metabolism; vitamin Bh metabolic process; vitamin Bh metabolism
Parent terms: is a polyol metabolic process
Child terms with annotated genes: inositol biosynthetic process (2); inositol catabolic process (1)
Aspect: biological process
Evidence codes: IBA biological aspect of ancestor; ISS sequence or structural similarity

Genes annotated directly (2):
- PPIP5K1 (diphosphoinositol pentakisphosphate kinase 1): involved in, ISS
- IMPA1 (inositol monophosphatase 1): involved in, IBA

Further genes annotated to more specific terms (2):
ISYNA1, MIOX
